Organism: Caenorhabditis elegans
Source: Gene Ontology annotations
Aspect: biological process
Evidence codes: IEA electronic annotation

Genes annotated directly (1):
- cnep-1 (CTD nuclear envelope phosphatase 1 homolog): involved in, IEA

Further genes annotated to more specific terms (19):
lpin-1, nlg-1, M02B1.3, R12C12.5, vps-20, lem-2, fld-1, ima-2, lem-4, vps-60, chmp-7, Y48G8AL.13, vps-32.1, cav-2, let-92, cav-1, rbm-39, F41H10.5, K12H6.6

GO term: membrane biogenesis
A cellular process that results in the biosynthesis of constituent macromolecules, assembly, and arrangement of constituent parts of a membrane.
Identifier: GO:0044091
Parent terms: is a cellular component biogenesis
Child terms with annotated genes: membrane assembly (20)
